# negative regulation of cellular extravasation

Organism: Homo sapiens
Source: Gene Ontology annotations
Aspect: biological process
Evidence codes: IEA electronic annotation

Any process that stops, prevents, or reduces the frequency, rate, or extent of cellular extravasation.

Genes annotated directly (2):
- BCR (BCR activator of RhoGEF and GTPase): involved in, IEA
- IL27RA (interleukin 27 receptor subunit alpha): involved in, IEA

Further genes annotated to more specific terms (7):
PLCB1 CCL28 CCL25 MIR146A CXCL12 CCL21 PTGER4

Identifier: GO:0002692
Synonyms: down regulation of cellular extravasation; down-regulation of cellular extravasation; downregulation of cellular extravasation
Parent terms: is a negative regulation of leukocyte migration; is a regulation of cellular extravasation
Regulates: negatively regulates cellular extravasation
Child terms with annotated genes: negative regulation of leukocyte tethering or rolling (4); negative regulation of T cell extravasation (1); negative regulation of eosinophil extravasation (1); negative regulation of monocyte extravasation (2)
